GCM1 (GCM transcription factor 1)
Homo sapiens, TFLink, small- and large-scale evidence

Targets (4):
PGF, ERVW-1, ERVFRD-1, MFSD2A
